Transcription factor: ZSCAN4 (zinc finger and SCAN domain containing 4)
Species: Homo sapiens
Database: ChEA3 tissue library, adipose
Content: genes co-expressed with the factor in samples of this tissue

Co-expressed genes (300):
RP11-182I10.1, RP11-292B8.2, RP11-270F18.2, RP11-17E4.1, TMPRSS11A, CACYBPP1, RP11-473O4.1, RP11-460G11.2, RP11-624D20.1, HSPD1P16, RPL7P39, MARK3P1, IFNA5, CTD-2353N24.1, RP11-646I19.1, TMPRSS15, RPEP3, RP11-345J4.3, RP11-225N10.3, RP11-584P21.4, RP11-687F6.4, SUMO2P6, ELOA3BP, RP11-346C16.2, RP11-59H7.1,
PHOX2A, TMEM45B, MKRN2OS, SPACA1, GSTA9P, PTPN2P1, GRK7, FCF1P3, FSD2, PGAM1P11, PSG10P, CTC-311G1.1, YRDCP1, IPMKP1, CTC-571O20.1, POM121L14P, HSFY1, ABCG5, RP4-566D2.1, RP11-422P24.9, RP1-203P18.1, DUTP1, RP11-560B16.5, CCDC74BP1, CBX3P1,
RP11-47G11.2, PRELID3BP4, HSF5, NPM1P32, OSTCP8, RP11-476C8.2, RP11-347C12.3, DDX55P1, RPL23AP23, BANF1P3, RPL7P52, CTD-2110K23.1, RP11-514O12.4, KCNG3, AC011406.2, RP4-635A23.3, RP11-885L14.1, RP11-11M20.2, BTBD17, RP11-315D13.1, ZG16, RP11-468E2.6, C19orf48P, RBM22P4, RP11-172F4.2,
AC068044.1, RP11-263K19.8, MTND4LP30, OXGR1, CAGE1, LRRC18, NPM1P34, MS4A5, ATP8A2P2, RAD17P2, RP11-249L21.4, RP11-20I23.3, HNRNPA1P73, ZNF638, RBM43P1, RP11-504P24.5, RP11-296P7.4, PGBP, RPS7P5, RPL17P33, AC007229.3, GCNT7, ARTN, AC124914.3, FTLP1,
SAPCD2P3, MTND1P11, PGAM1P5, AC138645.2, AC079922.2, RP4-687K1.2, RP11-803B1.2, MRPL37P1, RP11-10L12.2, RP11-95J11.1, LCN1P1, GLYATL1P1, EIF2S2P5, CA15P1, CTD-2522E6.4, DKC1, RP4-633I8.3, RP11-874G11.1, GAPDHP76, KRT36, RP11-20O24.1, TMPRSS11D, RP13-128O4.3, COX6CP1, RETN,
MTND5P14, RP11-390P2.2, GDI2P2, NIP7P3, RPL15P20, RP11-270C12.3, RPS24P8, AC073551.1, RP11-209A2.1, AC069063.2, TRO, TMEM74, UBE2V1P2, RP11-295B17.6, NBPF17P, RP11-90O23.1, RP11-378J18.6, NLRP8, PMS2P11, NANOGNB, KHDC1, AC136289.1, RP11-80I15.1, PRORY, CTC-325H20.7,
BNIP3P40, RP11-449H3.1, ZNF812P, QRSL1P3, USP9YP3, METTL21AP1, CSKMT, RP11-302B13.5, NPM1P33, SEC13P1, PPP1R27, RP11-468O2.1, SETP4, EFCAB8, SMURF2, H3C9P, ASIP, ARHGAP42P5, ASCL5, RWDD4P1, KLHL2P1, RPL21, CTD-2192J16.20, DUXA, CDCA4P4,
SLC2A3P2, RP11-290L1.4, GS1-165B14.2, TM4SF19-DYNLT2B, RP11-384B12.3, ADARB2, RPS2P4, C6orf163, RPL7P36, CTD-2207O23.12, HOATZ, ZNF90P1, KRR1P1, EGLN3P1, INSL3, SAMD11P1, ZNF355P, RP11-578F21.1, ADAM21P1, EIF4A2P4, RP11-766H1.1, PGPEP1L, RNF217, AL645728.1, AC008280.3,
GPR21, CSNK1A1P1, RBBP8P1, PDSS1P1, RP11-564A8.4, RANBP1, ZNF322P1, RP11-618P17.4, RP11-357G3.1, RP11-263C24.3, CLCN3P1, ELOA2, RP11-157K17.5, SHOC1, EEF1B2P1, RP11-397P13.6, RP11-74D7.1, DMBT1L1, AC074367.1, AC002543.2, FAM151B, SLC36A3, RP13-225O21.5, C9orf153, HNRNPA1P15,
GNAQP1, SRP72P2, AC004076.7, ASB4, RPL7P41, HMGN1P24, RP11-420A21.1, ZNF33BP1, TIMM9P1, ELAVL4, NPM1P14, BRD7P4, RP11-483G21.3, RPL23A, RP11-524O24.2, GAPDHP61, TEX11, GNL3LP1, MTMR8, ZPBP2, PIPOX, NPM1P11, RP11-648O15.1, OR51F2, RP11-288K12.1,
CHRNA3, SPATA21, PHACTR2P1, RPS3P2, IFITM9P, XXBAC-BPG32J3.22, CLLU1, TAS2R5, RP11-2I17.1, FAM117B, ADAM1B, AC108925.1, RP11-673D15.9, RP11-56B16.2, SH2D6, RLIMP1, RBMX, RP11-570G20.1, RGS13, H2AZP4, SLCO5A1, RPL15P18, LAP3P1, RP11-338O1.3, SBK3,
RP11-157L3.11, GPR141, CTD-2550O8.5, PDK3, FLT3, PSG9, GAPDHP72, PTCHD3P3, RAD21L1, FAM217A, RP11-274E6.1, ASB14, RP11-656G20.1, RAB39A, ST18, GAPDHP68, SLC46A2, MTND4LP9, RP4-591B8.2, CTC-359D24.3, AC006042.8, BLTP3A, ZNF552, CRISP2, STARD6
